Organism: Drosophila melanogaster
Source: Alliance of Genome Resources curated wild-type expression

Genes expressed here (3):
- tup (tailup): (adult stage, immunohistochemistry) PMID:17276922
- Chi (Chip): (adult stage, immunohistochemistry) PMID:17276922
- acj6 (abnormal chemosensory jump 6): (adult stage, in situ reporter) PMID:20808769; (adult stage, immunohistochemistry) PMID:17276922

Structure: adult antennal lobe projection neuron VA3 adPN
Adult uniglomerular antennal lobe projection neuron from the ad neuroblast lineage with dendrites that mainly innervate antennal lobe glomerulus VA3. This is the fifth cell type to be generated post-embryonically by neuroblast ALad1 (Yu et al., 2010). There are around two of these per hemisphere, they fasciculate with the medial antennal lobe tract and they are cholinergic (Bates et al., 2020).
Identifier: FBbt:00067356
Synonyms: mAPT (VA3); VA3 adPN; VA3_adPN
Parent terms: is a adult olfactory projection neuron; is a antennal lobe projection neuron to mushroom body; is a adult antennal lobe projection neuron to lateral horn; is a adult cholinergic neuron; is a adult uniglomerular antennal lobe projection neuron adPN
